Organism: Homo sapiens
Source: Enrichr library BioPlex 2017
Set type: proteins that physically interact with the named protein or belong to its complex
Resource: http://bioplex.hms.harvard.edu/

Genes (26):
- ACBD7 (acyl-CoA binding domain containing 7)
- CCNL2 (cyclin L2)
- CDC37 (cell division cycle 37, HSP90 cochaperone)
- GJB7 (gap junction protein beta 7)
- HOXB5 (homeobox B5)
- HSP90AA1 (heat shock protein 90 alpha family class A member 1)
- HSP90AA4P (heat shock protein 90 alpha family class A member 4, pseudogene)
- HSP90AB1 (heat shock protein 90 alpha family class B member 1)
- HSP90AB3P (heat shock protein 90 alpha family class B member 3, pseudogene)
- HSP90AB4P (heat shock protein 90 alpha family class B member 4, pseudogene)
- LRRIQ1 (leucine rich repeats and IQ motif containing 1)
- MED21 (mediator complex subunit 21)
- MTUS2 (microtubule associated scaffold protein 2)
- PCDHGC3 (protocadherin gamma subfamily C, 3)
- PRKCI (protein kinase C iota)
- PRUNE2 (prune homolog 2 with BCH domain)
- PTPRD (protein tyrosine phosphatase receptor type D)
- RPS6KA1 (ribosomal protein S6 kinase A1)
- RPS6KA2 (ribosomal protein S6 kinase A2)
- RPS6KA3 (ribosomal protein S6 kinase A3)
- SLC25A41 (solute carrier family 25 member 41)
- SLC4A8 (solute carrier family 4 member 8)
- SRC (SRC proto-oncogene, non-receptor tyrosine kinase)
- TMEM185A (transmembrane protein 185A)
- TNFRSF10B (TNF receptor superfamily member 10b)
- YES1 (YES proto-oncogene 1, Src family tyrosine kinase)

Gene list: FYN
